Organism: Mus musculus
Source: Gene Ontology annotations
Aspect: molecular function
Evidence codes: EXP inferred from experiment; IBA biological aspect of ancestor; IC inferred by curator; IDA direct assay; IEA electronic annotation; IGI genetic interaction; IMP mutant phenotype; IPI physical interaction; ISO sequence orthology; ISS sequence or structural similarity; TAS traceable author statement

Genes annotated directly (285):
- Meis3: enables, IDA PMID:21059917; IBA
- Irx3: enables, IDA (occurs in cardiac Purkinje fiber; has input Gja5; part of positive regulation of gap junction assembly) PMID:21825130
- Mybl1: enables, IDA PMID:29848638; IEA; ISO
- Nkx2-5 (NK2 homeobox 5): enables, IDA PMID:15363409; IDA (has input RNAcentral:URS000075C4F5_10090; has input RNAcentral:URS000075ADD1_10090) PMID:19578358; IEA; ISO
- Bmal1: enables, IC PMID:14672706; IDA PMID:15560782
- Ebf1 (early B cell factor 1): enables, IDA PMID:12446773; IEA
- Tfap2e: enables, IDA PMID:14572467; IBA
- Rfxap (regulatory factor X-associated protein): contributes to, IEA
- Nfix: enables, IDA PMID:9660824
- Klf1: enables, IDA (has input Cdkn2c) PMID:17442339; IMP (has input Cdkn2c) PMID:17442339
- Hoxd13: enables, IDA PMID:16314414; IEA; ISO
- Gmeb1: enables, IDA PMID:10692587; IBA
- Trp53: enables, IGI with Snai2 (has input Bbc3) PMID:16286009; IDA (has input Pierce1) PMID:21159655; IDA (occurs in spermatid; has input Spata18) PMID:21300779; IEA; 1 more
- Nfatc1: enables, IDA PMID:15304486
- Foxl2: enables, IDA PMID:12943993
- Nfyb: contributes to, IEA; ISO | enables, IEA; ISO
- Myog: enables, IDA PMID:17531403; IC PMID:19783823; IDA (has input Klhl40) PMID:24361185; IEA; 1 more
- Tfap2a: enables, IDA PMID:19463168; IDA PMID:19750005; IDA PMID:7555706; IDA PMID:9858544; 2 more
- Prop1: enables, IDA PMID:16678101
- Mef2d: enables, IDA PMID:7760790; IEA
- Barhl2: enables, IDA PMID:18212062
- Mixl1: enables, IDA PMID:19038793; IDA PMID:19711456; IDA PMID:22164283; IDA (has input Kdr; has input Pdgfra) PMID:22265737; 1 more
- Atmin: enables, IDA PMID:22167198
- Tcf7l2: enables, IDA PMID:20044351
- Etv2: enables, IDA PMID:12087183; IMP PMID:12087183
- Batf: enables, IDA PMID:22983707; IMP PMID:22983707
- Sox11: enables, IDA PMID:18505825; IBA; IEA
- Six3 (sine oculis-related homeobox 3): enables, IDA PMID:17066077; IDA PMID:17666527
- Klf13: enables, IDA PMID:10642511
- Dmrt2: enables, IC; IMP PMID:17974128
- Prrx2: enables, IMP PMID:12713735
- Atoh1: enables, IDA PMID:17826772
- Cebpa: enables, IDA PMID:10233885; IDA (has input Adipoq) PMID:17090532; IDA (has input Lep) PMID:26166747; IDA (occurs in white adipocyte) PMID:36977414; 2 more
- Pitx1: enables, IDA PMID:8675014
- Gata1: enables, IDA PMID:19398553; IDA PMID:8195185; IDA PMID:9230307; IDA PMID:9427697; 2 more
- Runx2: enables, IDA PMID:9182762
- Ptf1a (pancreas specific transcription factor, 1a): enables, IDA (has input Nphs1) PMID:19887377; IDA (has input Kirrel2) PMID:19887377
- Lmx1a: enables, IDA PMID:19951692; IDA (has input Wnt1; part of embryonic brain development; part of midbrain development; has input Nr4a2; has input Pitx3) PMID:19951692; IEA
- Tfap4: enables, IDA PMID:15944155; IMP PMID:15944155; ISO
- Junb (jun B proto-oncogene, AP-1 transcription factor subunit): enables, IMP PMID:11818961
- Sox21: enables, IDA (has input Oprm1) PMID:12446692; IBA
- Phox2a: enables, IDA PMID:32094113; IEA; ISO PMID:32094113
- Spi1: enables, IDA PMID:15304486
- Tfap2b: enables, IDA (has input Bmp2) PMID:21829553; IDA PMID:7555706; IBA; IEA
- Neurod6: enables, IDA PMID:12562512
- Zic2: enables, IDA PMID:11053430
- Nr4a2: enables, IDA PMID:10523643; IDA PMID:12122012; IMP PMID:12122012; ISO; 1 more
- Ovol2: enables, IDA (occurs in keratinocyte; has input Zeb1) PMID:24735878
- Mafa: enables, IDA PMID:12368292
- Nr5a2: enables, IDA PMID:12456679
- Nkx2-2: enables, IDA PMID:19759004
- Sox12: enables, IDA PMID:18505825; IBA; IEA
- Nkrf: enables, IBA; ISO
- Pdx1: enables, IC; ISO; IEA
- Sp1: enables, IDA (has input Dmd) PMID:19943855; ISO
- Hoxc13: enables, IDA PMID:21191399
- Tead4: enables, IDA PMID:16207754
- Mesp2: enables, IDA PMID:15902259
- Mecom: enables, IC; IMP (has input Angpt1; has input Angpt2; has input Gata1; has input Gata2; has input Tek) PMID:15889140; IBA
- Pou2f2: enables, IDA PMID:11937630
- Pou5f1: enables, IDA PMID:12615074; IDA PMID:16325584; IDA PMID:26691508; IEA
- Tbx19: enables, IDA PMID:11290323; IMP PMID:11290323
- Srebf2: enables, IMP PMID:36056653
- Pbx1: enables, IDA PMID:19799567; IDA (occurs in mesenchymal stem cell; occurs in spleen primordium; has input Cdkn2b) PMID:22560297; IBA
- Hif1a: enables, IDA PMID:21856340; IMP (occurs in epithelial cell of proximal tubule; has input RNAcentral:URS00001FF1F0_10090; part of response to hypoxia; part of positive regulation of miRNA transcription) PMID:25587068; IEA; ISO
- Egr2: enables, IDA PMID:18396140; IEA; ISO
- Creb1 (cAMP responsive element binding protein 1): enables, IMP (has input Zfhx3; part of cellular response to retinoic acid) PMID:20876357; IDA (part of positive regulation of gluconeogenesis; part of positive regulation of transcription by RNA polymerase II; occurs in hepatocyte; occurs in chromatin; has input G6pc1) PMID:34914893; IEA; ISO
- Pitx3 (paired-like homeodomain transcription factor 3): enables, IDA PMID:11299318; IMP PMID:11299318
- Gabpa: enables, IMP (part of positive regulation of transcription by RNA polymerase II; occurs in nucleus) PMID:17325042; IEA; ISO
- Ebf2: enables, IDA PMID:12139918; IEA
- Rfxank: contributes to, IEA; ISO
- Zic3: enables, IDA PMID:11053430; IEA; ISO
- Fosb: enables, IDA PMID:12525489
- Rbpjl: enables, IDA PMID:9111338; IEA
- Alx4: enables, IDA PMID:9847249; IBA
- Tfdp1: contributes to, IEA; ISO
- Usf2: enables, IMP (part of glucose mediated signaling pathway; has input Fasn) PMID:9890958; IEA; ISO
- Sox2: enables, IBA; IEA
- Nobox: enables, IDA PMID:16997917; IDA (has input Padi6) PMID:20659469
- Creb3l1: enables, IDA PMID:19767743; IDA (part of mitotic G2 DNA damage checkpoint signaling; occurs in astrocyte; occurs in nucleus; has input Cdkn1a) PMID:37178686
- Hhex: enables, ISS
- Ncoa3: enables, IDA PMID:22977234
- Stat5a: enables, IDA PMID:12393611; IMP PMID:12393611
- Myt1: enables, IDA PMID:17442045
- Dlx2: enables, IDA PMID:14769946
- Bcl11b: enables, IDA PMID:18595722; IDA PMID:19251658
- Nfya: contributes to, IEA; ISO | enables, IDA PMID:15601870; IMP PMID:15601870
- Nfe2l2: enables, IDA PMID:10037736; IEA; ISO
- Dmrt1: enables, IDA PMID:17605809
- Pou1f1: enables, IDA (has input Tshb) PMID:9305891; ISO; IEA
- Prdm16: enables, IDA PMID:28930673; IBA
- Zfat: enables, IDA (occurs in blood island; has input Lmo2) PMID:20660741; IDA (occurs in blood island; has input Gata1) PMID:20660741; IDA (occurs in blood island; has input Tal1) PMID:20660741
- Foxc1: enables, IDA PMID:25808752; IEA; ISO
- Mesp1: enables, IDA PMID:18297060; IMP PMID:18297060
- Dmtf1: enables, IDA PMID:19816943
- Pax5: enables, IDA PMID:12244173
- Lef1: enables, IDA PMID:12244173; ISO
- Tbr1: enables, IC
- Gmeb2: enables, IBA; ISO
- Sox17: enables, IMP (part of heart development) PMID:17360443; IDA (has input Nepn) PMID:25209250; IDA PMID:8636240; IBA
- Gli2 (GLI-Kruppel family member GLI2): enables, IDA PMID:16880529; ISO
- Zfp42 (zinc finger protein 42): enables, IC; IMP (has input Socs3) PMID:18237746
- Tcf21: enables, IDA PMID:9545526
- Irx6: enables, IDA (has input Rcvrn) PMID:23172916
- Pparg (peroxisome proliferator activated receptor gamma): enables, IDA (occurs in adipocyte; has input Tlcd3b) PMID:23275342; ISO
- Pou4f1: enables, IDA (has input Bcl2; has input Ina) PMID:10329733; IDA PMID:12810599; IMP PMID:12810599; IMP PMID:17145718; 2 more
- Gsx1: enables, IDA PMID:11731616; IMP PMID:11731616
- Six2: enables, IDA PMID:15327782
- Ikzf3: enables, IMP PMID:34155405; IDA PMID:9155026; IEA; ISO
- Kmt2d: enables, IDA PMID:26691508
- Sohlh1: enables, IDA PMID:22328502
- Gata3: enables, IDA PMID:2017177; IDA PMID:20636338; IDA (has input Prl3d1) PMID:7720565; IEA; 2 more
- Ebf3: enables, IDA PMID:12139918; IEA
- Fli1: enables, IDA PMID:17606295
- Six5: enables, IC; IDA PMID:20696153
- Foxi1: enables, IDA PMID:16159312; IEA; ISO
- Nr1h4: enables, IDA (has input Nags; causally upstream of urea metabolic process; part of cellular response to bile acid; causally upstream of intracellular glutamate homeostasis) PMID:21757002; IDA (has input PR:Q99P27) PMID:27471003; ISO; IEA; 1 more
- Ascl5 (achaete-scute family bHLH transcription factor 5): enables, IMP PMID:30426815
- Sox9: enables, IDA PMID:10805756; IDA (has input Pik3ca) PMID:21367821; IDA (has input Wwp2) PMID:21427722; IDA PMID:25229425; 5 more
- Scx: enables, IDA PMID:7743923
- Atf6b: contributes to, ISO
- Mef2b: enables, IDA PMID:8668199; IMP PMID:8668199; IEA; ISO
- Hoxb5: enables, IDA PMID:12897140
- Six4: enables, IDA PMID:15955062
- Mkx: enables, IDA PMID:22923612; IMP PMID:22923612
- Lmx1b: enables, IC; IEA
- Foxr1: enables, ISS; ISO
- Atf2: enables, IDA PMID:19948881; IEA; ISO
- Arnt2: enables, IDA PMID:8657146
- Tfdp2: contributes to, ISO
- Stat6: enables, IC; IEA; ISO
- Glis3: enables, IDA PMID:14500813; IDA PMID:18263616; IDA PMID:19264802
- Stat4: enables, IC; IMP (has input Ifng) PMID:23772023
- Isl1 (ISL1 transcription factor, LIM/homeodomain): enables, IDA PMID:15659653; ISO; IEA
- Sohlh2: enables, IDA PMID:22328502
- Pgr: enables, IDA (occurs in granulosa cell; has input Rhox8) PMID:23536368; IMP (occurs in granulosa cell; has input Rhox8) PMID:23536368; IEA; ISO
- Hinfp (histone H4 transcription factor): enables, ISS; IEA
- Tcf4: enables, IMP PMID:25620640; IDA PMID:8978694
- Zeb2: enables, IMP (has input Nin) PMID:25741725
- Hoxa13: enables, IC; IDA PMID:27706137
- E2f3: contributes to, IEA; ISO | enables, ISO
- Tcf15: contributes to, IDA PMID:18361414
- Mef2a: enables, IC; IMP PMID:12379849; IDA (has input Cmya5) PMID:16407236; IDA (occurs in heart; has input Cmya5) PMID:16407236; 2 more
- Nfe2l1: enables, IDA PMID:10037736
- Tox4 (TOX high mobility group box family member 4): enables, IDA (part of positive regulation of gluconeogenesis; part of positive regulation of transcription by RNA polymerase II; occurs in hepatocyte; occurs in chromatin; has input G6pc1) PMID:34914893
- Maf: enables, IDA (has input Col27a1) PMID:19414009; IDA (has input Col10a1) PMID:19414009
- Irf6: enables, IMP PMID:19036739
- Sp7 (Sp7 transcription factor 7): enables, IDA PMID:16041384; IDA PMID:30026585
- Nr2e1: enables, IDA PMID:19555662
- Sox1 (SRY (sex determining region Y)-box 1): enables, IDA PMID:9512512; IBA
- Rhox5 (reproductive homeobox 5): enables, IDA (occurs in granulosa cell; has input Rhox8) PMID:23536368; IMP (occurs in granulosa cell; has input Rhox8) PMID:23536368; IBA
- Hoxa9 (homeobox A9): enables, IC; IDA (has input Pim1) PMID:17327400
- Ebf4: enables, IDA PMID:12139918; IMP PMID:12139918; IEA
- Plscr1: enables, ISS; ISO
- Mlxipl (MLX interacting protein-like): enables, IMP (part of positive regulation of transcription by RNA polymerase II; occurs in nucleus) PMID:15496471; IDA (occurs in nucleus) PMID:21084751; IGI with Ogt (part of positive regulation of transcription by RNA polymerase II; occurs in hepatocyte; occurs in nucleus) PMID:21471514; IGI with Sri PMID:22338092
- Nr4a3: enables, IDA (has input Ccnd1) PMID:19153266; IDA (has input Ccnd2) PMID:19153266; IDA PMID:21868379; IDA PMID:9155013; 2 more
- Bsx: enables, IDA PMID:17353277
- Hoxd10: enables, IDA (has input Ren1) PMID:11432851
- Neurog3: enables, IDA PMID:19759004; ISO; IEA
- Cebpb: enables, IDA PMID:10588870; ISO; IEA
- Nfatc2: enables, IDA (has input Il2) PMID:8235597
- Tfeb: enables, IDA PMID:16936731
- Klf4 (Kruppel-like transcription factor 4 (gut)): enables, IDA PMID:18396140; IDA (occurs in preadipocyte; has input Dlk2) PMID:22306741; IMP (has input Tert; occurs in embryonic stem cell) PMID:22723415; ISO; 1 more
- Fos: enables, IDA PMID:11925568; IMP PMID:11925568; IEA; ISO
- E4f1: enables, IEA
- Dlx5: enables, IDA PMID:20843790
- Csrnp1: enables, IDA PMID:17726538
- Twist1 (twist basic helix-loop-helix transcription factor 1): enables, TAS PMID:11001584; IEA; ISO
- Csrnp2: enables, IDA PMID:17726538
- Neurod2: enables, IDA PMID:10098882
- E2f2: contributes to, IEA; ISO | enables, ISO
- Gcm2: enables, IEA
- Tbx5: enables, IDA (has input Scn5a; occurs in His-Purkinje system; causally upstream of cell-cell signaling; has input Gja5; occurs in His-Purkinje system) PMID:22728936; IDA (has input Cdk6) PMID:22898775; IDA (has input Osr1) PMID:22898775; IDA (has input Gas1) PMID:22898775
- Foxo1: enables, IDA (has input Adipoq) PMID:17090532; IDA (has input Zfp125) PMID:29320745; IDA PMID:32103177; IDA (part of insulin receptor signaling pathway; part of positive regulation of gluconeogenesis; part of positive regulation of transcription by RNA polymerase II; occurs in hepatocyte; occurs in chromatin) PMID:34914893; 2 more
- Atf4: enables, IMP PMID:15788408; IBA
- Barhl1: enables, IDA PMID:18212062
- Lhx2: enables, IMP PMID:26371318; IDA PMID:7513049; IMP PMID:7513049
- Ascl2 (achaete-scute family bHLH transcription factor 2): enables, IDA PMID:10611232; IGI with Tcf3 PMID:10611232; IMP (has input Cxcr5; has input Cxcr4) PMID:24463518; IGI with Tcf4 (has input Sox9; has input Nr2e3; has input Myb) PMID:25620640; 1 more
- Cdkn2a: enables, IMP PMID:19057511
- Prdm4: enables, IMP PMID:23918801
- Nr6a1: enables, IDA PMID:9099702; IMP PMID:9099702
- Jun: enables, IGI with Gstp1 PMID:12646564; ISO; IEA
- Creb5 (cAMP responsive element binding protein 5): enables, IDA PMID:19948881
- Creb3l2: enables, IDA PMID:17178827; ISO
- Dbp: enables, ISS; ISO; IEA
- Csrnp3: enables, IDA PMID:17726538
- Mitf: enables, IDA PMID:15716956; IEA; ISO
- Tcf3: contributes to, IDA PMID:18361414 | enables, IDA PMID:12446773; IMP PMID:12446773; IDA PMID:11812799; ISS; 1 more
- Myod1: enables, IC; IDA PMID:10652346; IMP (occurs in myoblast; has input Cdkn1c) PMID:15890200; IMP (occurs in myoblast; has input S100a6) PMID:15890200; 4 more
- Elf3: enables, IDA PMID:11893733; IMP PMID:11893733; IEA
- Neurod1: enables, IDA PMID:11981044; IEA; ISO
- Zic1: enables, IDA PMID:11053430
- Smad3 (SMAD family member 3): enables, IPI with ENSEMBL_GeneID:ENSG00000127445 (has input Pin1) PMID:24964035; IEA; ISO
- Nfyc: contributes to, IEA; ISO | enables, IDA PMID:15601870
- Myf5: enables, IDA (has input Klhl40) PMID:24361185
- Msx1: enables, IDA (has input Stra8) PMID:22071108
- Stat5b (signal transducer and activator of transcription 5B): enables, IDA PMID:19666510; ISS; IEA; ISO
- Tbx20 (T-box 20): enables, IDA PMID:14550786
- Rbpj: enables, IDA PMID:12730124; IDA PMID:17336907; IEA; ISO PMID:18663143
- Foxn1: enables, IDA PMID:9108066; IMP PMID:9108066
- Xbp1: enables, IDA (part of endoplasmic reticulum unfolded protein response) PMID:20955178
- Wt1: enables, IDA (has input Pou4f2) PMID:12609742; IDA (has input Sulf1) PMID:21719793; ISO
- Gata2: enables, IDA PMID:16254139; IDA PMID:7720565; IDA PMID:9305891
- Prdm12: enables, IMP PMID:30917305; IMP PMID:33789102
- Mga: enables, IDA PMID:10601024
- Etv6: enables, IDA PMID:17606295
- Myb: enables, IDA PMID:12244173; IEA; ISO
- Heyl: enables, IDA PMID:21259317
- Nhlh2: enables, IDA (has input Ndn) PMID:15470499
- Prrx1: enables, IDA PMID:23447615; IEA; ISO
- Hoxb9: contributes to, IC
- Zbed4: enables, IDA PMID:22693546
- Jund: enables, IC; IDA PMID:2504580; IMP PMID:2504580; ISO; 1 more
- Hnf4a: enables, IDA (has input Pla2g12b) PMID:27471003; ISO
- Smad4: enables, IDA PMID:19366691; IGI with UniProtKB:P43694 PMID:21330551; IEA; ISO
- Pbx3: enables, IDA PMID:15466398; IBA
- Pax1: enables, IDA PMID:12490554; IMP PMID:12490554; IEA
- Zbtb7b: enables, IDA PMID:7937772
- Hand1: enables, IGI with Tcf3 PMID:10611232; IDA PMID:15509787
- Nfatc3: enables, IDA (occurs in osteoblast; has input Tnfsf11) PMID:21514407; IDA (has input Il2) PMID:9017603; ISO
- Figla: enables, IDA PMID:9362457
- Osr2: enables, IDA PMID:17547533; IDA PMID:15670784
- Meis1: enables, IDA PMID:19799567; IBA
- Nanog: enables, IDA PMID:18957414; IDA PMID:23040477
- Elf5: enables, IDA PMID:9840936
- Cebpd: enables, IDA PMID:15833715; ISO; IEA
- Elf1: enables, IDA PMID:16002702; IMP PMID:16002702; IEA; ISO
- Bach1: enables, IDA PMID:8887638
- Trp63: enables, IDA PMID:21930775
- Zbtb35: enables, IMP PMID:20303951
- Gbx2: enables, IDA PMID:23144817
- Tbx21: enables, IDA (has input Ifng) PMID:10761931
- Gli1 (GLI-Kruppel family member GLI1): enables, IDA PMID:19015273; IEA; ISO
- Smad2 (SMAD family member 2): enables, IPI with ENSEMBL_GeneID:ENSG00000127445 (has input Pin1) PMID:24964035; IEA; ISO
- Usf1: enables, IMP (part of glucose mediated signaling pathway; has input Fasn) PMID:9890958; IEA; ISO
- Foxd1: enables, IDA PMID:13678594
- Tfcp2: enables, IDA (has input Bmp4) PMID:15232220; IEA; IBA
- Clock: enables, IC PMID:14672706; IDA PMID:15560782
- Rorb (RAR-related orphan receptor beta): enables, IDA (has input Opn1sw) PMID:16574740
- Esrrb: enables, IDA PMID:18957414; IDA PMID:23040477
- Klf9: enables, IDA PMID:9858544
- Pou3f2: enables, IDA PMID:15465489
- Rfx2: enables, IC; IMP PMID:14743396
- Hand2 (heart and neural crest derivatives expressed 2): enables, IDA PMID:11812799; IEA; ISO
- Tbx1: enables, IDA PMID:16556915
- Thap11 (THAP domain containing 11): enables, IMP PMID:26876175
- Sox30: enables, IMP PMID:29866902; IEA
- Epas1: enables, IDA PMID:21856340
- Foxh1: enables, IMP PMID:15363409; IDA PMID:18331719; IBA
- Spic: enables, IMP PMID:12749910
- Foxj1: enables, IDA PMID:27965440; IDA PMID:9096351
- Nr4a1: enables, IDA PMID:9155013; ISO; IEA
- Bhlha15: enables, IDA PMID:15024058; IMP PMID:15024058
- Mafg: enables, IDA PMID:15574414
- Dlx3: enables, IDA PMID:22351765
- Egr3: enables, IC; IDA PMID:14560009
- Pax9: enables, IDA PMID:14607846; IEA
- Egr1 (early growth response 1): enables, IMP PMID:15958557; IMP (has input Pten; part of cellular response to gamma radiation) PMID:19057511; IDA (has input Egr1) PMID:20018936; IMP PMID:8336701; 2 more
- Pou4f2: enables, IDA (has input Bax) PMID:17145718; IDA PMID:18368538; IDA (has input Slc2a4; occurs in adipose tissue; has input Slc2a4; occurs in skeletal muscle tissue) PMID:26670484; IMP PMID:17145718; 2 more
- Onecut3: enables, IDA PMID:11944891
- Esrrg: enables, IDA PMID:10428842; IDA PMID:15149736; IMP PMID:15149736
- Mafb: enables, IMP PMID:12701106
- Rela: contributes to, IDA (part of canonical NF-kappaB signal transduction) PMID:2001591 | enables, IDA (has input Bace1) PMID:21329555; IEA; ISO
- Foxo3: enables, IDA (has input RNAcentral:URS000069B691_10090; occurs in cardiac muscle cell) PMID:19933931; IDA PMID:32103177; IEA; ISO
- Glis2: enables, IDA PMID:21127075
- Srf: enables, IDA PMID:11439182; IDA PMID:19783823; IDA (occurs in myoblast; has input Hacd1) PMID:22106411; IEA; 1 more
- Zfp212: enables, IDA (part of positive regulation of transcription by RNA polymerase II; occurs in neuron; occurs in nucleus; has input Pld3) PMID:34815492; IMP (part of positive regulation of transcription by RNA polymerase II; occurs in cerebellum; occurs in nucleus; has input Pld3; has input Atxn10) PMID:34815492; IEA
- Nfkb1: contributes to, IDA (part of canonical NF-kappaB signal transduction) PMID:2001591 | enables, IEA; ISO
- Meis2 (Meis homeobox 2): enables, IDA PMID:11279116; IBA; IEA; ISO
- Pax6: enables, IDA PMID:12756174; IDA PMID:22031545; IDA (has input Spag5) PMID:22031545; IEA; 1 more
- Esrra (estrogen related receptor, alpha): enables, IDA PMID:18234909
- Sox4 (SRY (sex determining region Y)-box 4): enables, IDA PMID:18505825; IBA; IEA; ISO
- Fezf2: enables, IDA (has input Ephb1) PMID:24997765; IDA (has input Slc17a7) PMID:24997765
- Myf6 (myogenic factor 6): enables, IDA (has input Klhl40) PMID:24361185
- Nfib: enables, IMP PMID:17904922; IDA PMID:21513708; IEA; ISO
- Creb3l4: enables, IDA PMID:15938716; IMP PMID:15938716
- Msgn1 (mesogenin 1): enables, IDA (has input Lfng) PMID:21750544
- P2rx2: enables, ISS
- Carf: enables, IDA PMID:11832226; IMP PMID:11832226; ISO
- Nr1h3: enables, IDA PMID:9013544
- Glis1: enables, IDA PMID:12042312
- Foxa2 (forkhead box A2): enables, IDA PMID:11875061; IDA (has input Lmx1a) PMID:22696295; ISO
- Mef2c: enables, IDA (has input Myom2) PMID:17875930; IDA (has input Myom1) PMID:17875930; IMP PMID:20181743; IDA PMID:7760790; 3 more
- Phox2b: enables, IDA PMID:32094113; IEA; ISO; ISO PMID:32094113
- Meox1: enables, IDA PMID:15024065

Genes annotated directly: enables, IEA; ISO (104):
Etv1 Nkx2-6 Klf10 Barx2 Foxj2 Nkx2-9 Cdx1 Mzf1 Rfx5 Ar Hoxc4 Litaf Lhx4 Zbtb17 Fosl2 Crebrf Rxrb Zscan21 Gtf2i Hoxb3 Onecut2 Hoxd3 Irf3 Prox1 Foxk2
Hoxc10 Pou4f3 Erg Hoxa5 Hoxb1 Zfp395 Nfkb2 Tbx3 Otx1 Cebpe Gata4 E2f4 Plag1 Mycn Foxj3 Hoxb2 E2f5 Zfp143 Npas4 Foxd2 Zfp24 Maff Elf4 Hoxa10 Ppara
Hoxd4 Pou2f3 Hoxc11 Nkx6-3 E2f1 Irf2 Elk3 Klf15 Foxo4 Zfp639 Yy1 Foxf1 Klf5 Nr3c1 Six1 Prdm2 Satb2 Etv5 Zfp523 Cdx4 Gcm1 Foxp3 Smad1 Foxc2 Hoxd8
Hoxb7 Rfx6 Vezf1 Elk4 Klf7 Meox2 Nhlh1 Esr1 Nfia Foxf2 Lhx3 Arx Tlx2 Nr1i2 Atf6 Rax Rps3 Hsf2 Irf1 Hoxa7 Elk1 Irf5 Nr2e3 Trp73 Atf1
Rfx4 Crx Mybl2 Spib

Genes annotated directly: enables, IBA; IEA; ISO (10):
Rreb1, Alx1, Sox18, Atf5, Ctcfl, Mtf1, Tfap2c, Ddit3, Grhl3, Pbx2

Genes annotated directly: enables, ISO (48):
Casz1, Cdc5l, Cdc5lrt8, Cdc5lrt9, Cebpg, Creb3, Creb3l3, Csprs, Duxf3, Duxf4, Egr4, Esr2, Ets1, Etv4, Fosl1, Foxa1, Gli3, Hivep2, Hnf4g, Hoxa1, Ifrd1, Klf6, Mlxip, Myc, Mycs,
Nfic, Nkx2-1, Nr1h2, Nr1i3, Nr2c2, Nrf1, Onecut1, Otx2, Pitx2, Plagl1, Plagl2, Plscr1l1, Plscr2, Rel, Runx1, Sall2, Sp100, Stat3, Tcf12, Tef, Usf3, Yy2, Zfp384

Genes annotated directly: enables, ISS; IEA; ISO (6):
- Ehf (ets homologous factor)
- Hlf (HLF transcription factor, PAR bZIP family)
- Hsf1 (heat shock factor 1)
- Irf4 (interferon regulatory factor 4)
- Nfat5 (nuclear factor of activated T cells 5)
- Nrl (neural retina leucine zipper gene)

Genes annotated directly: enables, IBA (31):
Gfi1b, Gzf1, Pbx4, Repin1, Rhox1, Rhox2b, Rhox2c, Rhox2d, Rhox2f, Rhox2g, Rhox2h, Rhox3c, Rhox3f, Rhox3h, Rhox7a, Rhox7b, Sox14, Sox15, Sox3, Sox7, Sry, Tfap2d, Tfcp2l1, Ubp1, Zfp276,
Zfp358, Zfp580, Zfp628, Zfp692, Zfp930, Zscan2

Genes annotated directly: enables, ISO; IEA (8):
Myt1l, Hnf1a, Srebf1, Tfec, Atf3, Zfp292, Fev, Pax8

Genes annotated directly: enables, ISS; IBA; IEA; ISO (4):
- Grhl1 (grainyhead like transcription factor 1)
- Grhl2 (grainyhead like transcription factor 2)
- Zfp750 (zinc finger protein 750)
- Zfx (zinc finger protein X-linked)

Complexes and other annotated entities (3):
- c-Myb-C/EBPbeta complex: enables, EXP PMID:11792321
- YAP1-TEAD1 transcription factor complex: enables, IDA PMID:11358867
- beta1-catenin - LEF1 complex: enables, IDA PMID:16936075

GO term: DNA-binding transcription activator activity, RNA polymerase II-specific
A DNA-binding transcription factor activity that activates or increases transcription of specific gene sets transcribed by RNA polymerase II.
Identifier: GO:0001228
Synonyms: RNA polymerase II transcription regulatory region sequence-specific DNA binding transcription factor activity involved in positive regulation of transcription; transcriptional activator activity, RNA polymerase II transcription regulatory region sequence-specific DNA binding
Parent terms: is a DNA-binding transcription factor activity, RNA polymerase II-specific; is a DNA-binding transcription activator activity
